# macrophage derived foam cell differentiation (GO:0010742)

Organism: Rattus norvegicus
Source: miEAA, GO Annotations indirect mature

microRNAs (1):
rno-miR-27a-5p
